Disease: peroxisome biogenesis disorder 8B
Species: Drosophila melanogaster
Database: Alliance of Genome Resources disease annotations
Description: A peroxisomal biogenesis disorder that is characterized by the overlapping phenotypes of neonatal adrenoleukodystrophy and infantile Refsum disease and that has material basis in homozygous mutation in the PEX16 gene on chromosome 11p11.
Identifier: DOID:0081437
Synonyms: PBD8B
Parent terms: is a autosomal recessive disease; is a peroxisomal biogenesis disorder
Evidence codes: IEA electronic annotation

Associated genes (1):
- Pex16 (Peroxin 16): implicated via orthology, IEA based on PEX16 (Hsa)
